CALY (Homo sapiens): relations recorded in curated interaction databases

CALY interacts with AP1G1 (IntAct) [PMID 16595675]; AP3D1 (IntAct) [PMID 16595675]; CLTA (IntAct) [PMID 16595675]; DRD1 (BIND/HPRD) [PMID 10698743, 11583808]; H1-2 (IntAct/BioGRID) [PMID 30021884]; H1-5 (IntAct/BioGRID) [PMID 30021884]; NRG1 (BioGRID) [PMID 25349163].